GO term: superoxide metabolic process
Species: Nakaseomyces glabratus CBS 138
Database: Gene Ontology annotations
Description: The chemical reactions and pathways involving superoxide, the superoxide anion O2- (superoxide free radical), or any compound containing this species.
Identifier: GO:0006801
Synonyms: oxygen free radical metabolic process; oxygen free radical metabolism; superoxide free radical metabolic process; superoxide free radical metabolism; superoxide metabolism
Parent terms: is a reactive oxygen species metabolic process
Child terms with annotated genes: removal of superoxide radicals (5)
Aspect: biological process
Evidence codes: IEA electronic annotation

Genes annotated directly: acts upstream of or within, IEA (4):
CAGL0A02387g CAGL0C04697g CAGL0E04356g LYS7

Further genes annotated to more specific terms (3):
- CAGL0K05813g
- TRR1 (thioredoxin-disulfide reductase TRR1)
- TRR2 (thioredoxin-disulfide reductase TRR2)
